Organism: Homo sapiens
Source: ChEA3, Enrichr query co-occurrence library
Content: the 300 genes that most often appear with the factor in gene lists submitted for enrichment analysis

Co-occurring genes (297):
NCOA3, EGR1, PDPK1, BHLHE40, COLEC11, WSB1, HOOK2, CTDSP2, PNISR, DDIT4, TXNIP, ZNF611, LRRFIP1, PXDN, ZNF83, ZNF91, KLHL24, LRIG1, PIK3R1, LCOR, ARRDC3, ATM, LUC7L3, N4BP2L2, KDM3A,
GNPDA1, ZNF721, ZNF292, CCNG2, PFKFB3, NDRG1, MXI1, DDOST, VEGFA, CHD6, POLR1B, FGFR1, CHD9, JMJD1C, SLC2A3, FEM1C, TCF7L2, HOOK1, ZNF320, ADD3, DMTF1, NKTR, POLR1G, PGF, ARGLU1,
BCL6, SMIM29, P4HA1, CFLAR, ZBTB20, YPEL5, PLPPR3, ZNF395, DST, AHNAK, FOS, RORA, CBLB, BTG1, RBM25, ALDOC, TSC22D1, BAZ2B, JUN, DDR2, SRRM2, HNRNPU, EPRS1, SRSF11, FOXO3,
MDM4, DCLRE1C, FAM13A, NEDD4L, TP53INP1, PCMTD1, SERPINB8, MELTF, CLK4, FDFT1, BNIP3L, USP34, PRKCSH, BBX, BRWD1, ZNF701, MYCBP2, PIGU, SGK1, MKNK2, RNF213, ZNF224, JUNB, ARID5B, OXR1,
DDX17, GOLGA8A, MCL1, ANKZF1, ATF3, ENO2, AURKB, PRR11, ATP8B1, RSRP1, SLC35E1, ZKSCAN1, MLF2, KDM5B, BNIP3, AHR, ZNF451, RGS2, HAUS2, POGZ, ANKRD12, MACF1, RBPJ, INSIG1, THOC2,
HBP1, ZNF43, ZNF226, NR3C1, KDM4B, DBT, RBM6, CELSR1, ZNF493, TSC22D3, KLHL28, SCAF11, TRAF3, ADM, MBTD1, SMG1, CREBRF, ABCA1, NFAT5, ANXA1, GADD45B, LDHA, DIP2A, EGFR, PHF21A,
XRCC2, PKN1, CELF2, SORBS1, ABLIM1, ZMYM2, ANKRD10, DPYSL2, PDE4D, PJA2, PKN2, DHRS3, AKAP13, BIRC3, OGT, EFNA2, FZD9, ASNS, SLC38A2, ZNF254, FANCA, CDKN1A, TOB1, RHOB, SATB1,
SMCHD1, CXCR4, SF3B1, PNRC1, INSIG2, GNAS, TPM1, PLOD2, CYFIP2, ZNF148, MCM2, RBM33, WNK1, RIOK3, ZNF430, SMAD3, CTNNB1, PITRM1, PPP1R12A, HMGCS1, ZNF84, ZMAT3, KMT2E, VPS13C, ZNF266,
CEP68, INSL3, DAAM1, ITM2C, FN1, CALD1, IGF1R, PELI1, OGA, PTP4A3, BCLAF1, NFKBIA, ARID4B, SENP7, ZNF331, ZNF347, ATOSA, RALGDS, INSL6, SLC35A3, KMT2C, FOXP1, FYN, TRIB2, TNRC6B,
PDCD4, KLF12, HHAT, NFIB, PDE4C, ETS1, ANK3, NIPBL, CCNT2, UGCG, PRMT2, KLF6, HECA, ID2, ZNF652, ZNF136, TIPARP, DHX8, DYNC1H1, CDK13, ALDOA, ARHGEF7, MTUS1, IRS2, DUSP6,
VCAN, STC2, SOX4, LPP, GOLGB1, THBS1, PAG1, SLC38A1, PNN, PRP4K, ZNF600, RBM39, ARRDC4, PIK3C2A, SRSF5, HIF1A, NEDD9, CEBPD, RESF1, DNAJB14, PTPRF, ID3, NLRP6, CNKSR3, NAV2,
EGLN1, PGK1, TRIO, FLNB, TRIM33, KDM7A, ITGB1, PHIP, HELZ, TRPS1, MALAT1, LAMB1, ZNF28, GSN, CREB1, ELF2, IL6ST, CLU, DUSP12, GLS2, MBNL1, MAP4K5

Transcription factor: ZNF160 (zinc finger protein 160)
